Organism: Rattus norvegicus
Source: Rat Genome Database, Mammalian Phenotype annotations

Genes whose perturbation gives this phenotype (1):
- Cryba1 (crystallin, beta A1): PMID:15721615

Phenotype: abnormal retina inner plexiform layer morphology
any structural anomaly of the retinal cell layer where bipolar and amacrine cell axons synapse with ganglion cell dendrites
Identifier: MP:0003734
Synonyms: abnormal retina IPL morphology; abnormal retinal inner plexiform layer morphology; abnormal retinal IPL morphology
Parent terms: is a abnormal retina neuronal layer morphology
